# Cardiomyopathy

Organism: Homo sapiens
Source: Harmonizome dataset DisGeNET Gene-Disease Associations
Set type: disease
Association: gene-disease associations curated from genetic association studies
Measurement: genetic association by data aggregation from genome-wide association and other genetic association studies

A group of diseases in which the dominant feature is the involvement of the CARDIAC MUSCLE itself. Cardiomyopathies are classified according to their predominant pathophysiological features (DILATED CARDIOMYOPATHY; HYPERTROPHIC CARDIOMYOPATHY; RESTRICTIVE CARDIOMYOPATHY) or their etiological/pathological factors (CARDIOMYOPATHY, ALCOHOLIC; ENDOCARDIAL FIBROELASTOSIS).. A disease of the heart muscle or myocardium proper. Cardiomyopathies may be classified as either primary or secondary, on the basis of etiology, or on the pathophysiology of the lesion: hypertrophic, dilated, or restrictive. (Experimental Factor Ontology, EFO_0000318)

Genes (772):
ABCC9, ABO, ABRA, ACACA, ACE, ACE2, ACKR3, ACTA2, ACTB, ACTC1, ACTN2, ACVR1C, ADAM10, ADAM17, ADAM33, ADAMTS18, ADAMTS20, ADAMTS8, ADIPOQ, ADM, ADORA2A, ADRB1, ADRB2, ADRB3, AGR3,
AGT, AGTR1, AHR, AHSA1, AHSG, AIM2, AIMP2, AKT1, AKT2, ALDH2, ALDH7A1, ALMS1, ALPK3, AMPD1, ANGPT1, ANGPT2, ANKRD1, ANPEP, ANXA2, APC, APLN, APLNR, APOA1, APOE, APRT,
AR, ARG1, ARHGEF5, ARLN, ASXL2, ATF1, ATF6, ATM, ATN1, ATP2A1, ATP2A2, ATP6AP2, AXIN2, AXL, BAG3, BCL2, BCL6, BCL9, BDH1, BGLAP, BMI1, BMP2, BMS1, BRCA1, BRCA2,
BTNL2, BTNL9, CA8, CA9, CACNA1C, CACNB2, CACNB4, CACYBP, CALM1, CALM2, CALM3, CALR, CALR3, CALU, CAP2, CAPN1, CAPN2, CASP1, CASP3, CASR, CASZ1, CAT, CAV1, CAV3, CBLIF,
CCL2, CCL20, CCN2, CCNB2, CCND1, CCND2, CD34, CD36, CD40, CD59, CD68, CD69, CDH1, CDH5, CDK4, CDKN1B, CDKN2A, CEACAM1, CELF1, CEP85L, CFL2, CHCHD2, CHI3L1, CHPT1, CHRM2,
CHRM3, CLDN5, CLIC2, CLU, CNN1, CNR1, COL11A1, COL5A1, COL5A2, COMP, CORIN, COX10, COX15, COX4I1, COX4I2, COX8A, CPT1A, CPT2, CRISP2, CRK, CRP, CRYAB, CSF3, CSH1, CSH2,
CSRNP1, CSRP3, CST6, CTH, CTLA4, CTNNA3, CTNNB1, CTRL, CTSB, CTSC, CTSL, CXADR, CXCL12, CXCL8, CXCR2, CXCR4, CYBB, CYP11B2, CYP19A1, CYP1A2, CYP2E1, DAG1, DAPK2, DBT, DCTN4,
DDAH1, DDAH2, DDX53, DECR1, DES, DGCR8, DLG1, DLK1, DLL1, DMD, DNAH8, DNAJA3, DNAJB1, DNAJC19, DNMT1, DNMT3B, DNTT, DOLK, DOT1L, DROSHA, DSG2, DSP, DUOX2, DUSP1, DUSP12,
DUSP5, E2F6, EBI3, ECE1, ECI1, EDN1, EDNRA, EDNRB, EFEMP2, EGFR, EIF2AK4, ELAC2, ELANE, ELK3, ELN, ELP1, EMC3, EMD, ENO1, EOMES, EPHB1, EPHB2, EPO, ERBB2, ERBIN,
ERCC8, ESR1, ESRRB, ESYT1, EYA4, F3, FABP3, FABP4, FANCC, FAS, FASLG, FASN, FAT1, FBXO32, FGF21, FGFR1, FHL1, FHL2, FHOD3, FKRP, FKTN, FLNC, FN1, FOS, FOXG1,
FOXM1, FOXO1, FOXP1, FOXP3, FRZB, FSD1, FSD1L, FUT3, FXN, FXR1, FYB1, GAB1, GABPA, GAPDH, GATA4, GATA5, GATA6, GATAD1, GBE1, GCH1, GCLM, GDF15, GDNF, GHSR, GJA1,
GJA5, GJC1, GLA, GNAO1, GOT2, GPX1, GPX3, GRAP2, GRK2, GSK3B, GSTK1, GSTP1, GTF2H1, HAND1, HAND2, HAVCR1, HDAC1, HDAC11, HDAC3, HDAC4, HDAC6, HFE, HGF, HHEX, HIF1A,
HIVEP1, HLA-C, HLA-DPA1, HLA-DPB1, HLA-DQA1, HLA-DQB1, HLA-DQB2, HLA-DRB1, HLA-G, HMOX1, HOPX, HOXA10, HPRT1, HRC, HSD17B2, HSF1, HSP90AA1, HSPA4, HSPA5, HSPA9, HSPB6, HSPB7, HTR2B, ICAM1, IDH1,
IDO1, IFIH1, IFNB1, IGF1, IGF1R, IL10, IL13, IL17A, IL17D, IL17F, IL17RA, IL18R1, IL1A, IL1B, IL1RN, IL2, IL22, IL23R, IL27, IL2RA, IL31, IL33R, IL4, IL4R, IL6,
IL7R, IMMT, INSIG2, IRF1, IRF5, ISG20, ISL1, ITGA9, ITGB1, ITGB1BP2, JAG1, JARID2, JPH2, KCNH2, KCNJ12, KCNJ5, KCNJ8, KDM2A, KDM2B, KDR, KHDRBS1, KIT, KITLG, KL, KLF4,
KLK3, KMT2B, KMT2C, KNG1, KRT14, LAG3, LAMA4, LAMP2, LCN2, LDB3, LEP, LGALS3, LHCGR, LILRB1, LIN28A, LIPE, LMLN, LMNA, LMNB1, LMO7, LMOD2, LOX, LRP6, LRRC10, LRRC32,
LTBP2, LTBP4, LUM, LY75, LY75-CD302, MAK16, MAML3, MAOA, MAP3K5, MAPK1, MAPK14, MAPK3, MAPK7, MAPK8, MARCKSL1, MAS1, MBL2, MDH1, MDM2, MECP2, MEF2A, MEF2C, MEOX1, MFAP1, MFN2,
MGA, MGAM, MGAT1, MINDY3, MKI67, MKNK1, MLKL, MMACHC, MME, MMP1, MMP13, MMP14, MMP2, MMP3, MMP8, MMP9, MMRN1, MMUT, MPI, MRC1, MSMB, MST1, MT-ATP6, MT-ATP8, MT-CO2,
MT-CYB, MT3, MTDH, MTOR, MTPN, MUC1, MUC2, MUC4, MUC5AC, MYBPC2, MYBPC3, MYC, MYDGF, MYH2, MYH6, MYH7, MYL12A, MYL12B, MYL2, MYL3, MYL9, MYLK, MYLK2, MYLK3, MYOCD,
MYOM3, MYOZ1, MYOZ2, MYPN, NAMPT, NCAM1, NCOA4, NCOA6, NDUFAF1, NEBL, NEK2, NES, NEXN, NFE2L2, NFKB1, NIF3L1, NKX2-5, NLRP1, NLRP3, NMNAT2, NOD2, NODAL, NOP53, NOS1, NOS3,
NOTCH1, NOTCH4, NOX4, NPPA, NPPB, NPR2, NPTXR, NR1H3, NR1H4, NR3C2, NRG1, NUDT2, NUP62, NUS1, OBSCN, OPA1, OSM, PA2G4, PAX6, PCCA, PCCB, PCDH17, PDCD1, PDCD4, PDE1C,
PDE2A, PDE3A, PDK1, PDLIM3, PDLIM5, PDPN, PECAM1, PEPD, PFKFB3, PGM1, PGR, PHB1, PIK3CA, PIK3CB, PIK3CD, PIK3CG, PIK3R1, PIPOX, PIWIL1, PIWIL2, PKD1, PKP2, PLA2G7, PLB1, PLEKHM2,
PLIN1, PLIN2, PLN, PNO1, PNPLA2, PNPO, POLDIP2, PON1, POSTN, POU5F1, PPARA, PPARG, PPARGC1A, PPARGC1B, PPCS, PPM1K, PPP1R13L, PPP1R1A, PPP2CA, PRDM16, PRG2, PRH1, PRH2, PRKAA1, PRKAA2,
PRKAB1, PRKAG2, PRKCA, PRKCB, PRKCD, PRKCE, PRKD1, PRKG1, PROM1, PRPF6, PRRT2, PRSS12, PRSS55, PSEN1, PSEN2, PTBP1, PTEN, PTGS2, PTPN11, PTPRC, PXN, RAC1, RAF1, RASA1, RASGRF1,
RASSF1, RB1, RB1CC1, RBM20, RBM24, RBM39, RBM45, RBMS3, RBP4, REN, RENBP, RET, RGCC, RHOA, RHOD, RHOJ, RHOU, RLN3, RNASE3, RNF19A, ROCK2, ROS1, RPL36A-HNRNPH2, RRM2, RUNX3,
RXRA, RYR2, S100A1, S100A2, S100A4, S100A6, S100B, SATB1, SCARA3, SCD, SCN2B, SCN5A, SCO2, SDC1, SDC4, SDHA, SDHB, SERPINA12, SERPINE1, SERPINF1, SETD1B, SFRP1, SFXN1, SGCD, SH2D4B,
SHBG, SIK1, SIRT1, SIRT3, SLC22A3, SLC22A5, SLC25A4, SLC25A5, SLC25A6, SLC2A1, SLC2A4, SLC35B2, SLC5A1, SLC5A2, SLC6A2, SLCO6A1, SMAD2, SMAD3, SMAD4, SMARCA4, SMC2, SMUG1, SNAI2, SOCS3, SOD1,
SOD2, SOX18, SOX2, SOX7, SPP1, SPRY1, SPZ1, SQSTM1, SRF, SRGN, SRRM2, ST3GAL4, STAP2, STAT3, SUGP1, SULF2, SULT1E1, SYK, SYNE1, TACSTD2, TAFAZZIN, TBX20, TBX5, TCAP, TCF4,
TCF7L2, TEAD1, TEK, TFAP2A, TFEB, TGFB1, TGFB2, TGM2, THBS1, TIE1, TIMELESS, TIMM23, TIMP1, TIMP2, TIMP3, TK2, TLR4, TM7SF2, TMEM150A, TMEM70, TMOD1, TMPO, TMPRSS13, TNF, TNFAIP8,
TNFRSF1A, TNFRSF1B, TNFRSF6B, TNNC1, TNNI3, TNNI3K, TNNT2, TOR2A, TP53, TPH2, TPM1, TRIB3, TRIM21, TRIM27, TRPM7, TRPV4, TSHZ1, TSPAN14, TSPO, TTN, TUBB, TWIST1, TXN2, TXNRD2, UCP1,
UCP2, UGT8, VASH1, VASP, VCL, VDAC1, VDR, VEGFA, VIM, VPS51, VTCN1, WDHD1, WDR12, WNT5A, XIRP1, XIRP2, XK, YAP1, YY1, ZBTB17, ZNF418, ZYX

Link: https://www.disgenet.org/browser/0/1/0/C0878544
